Compound: LIDOFLAZINE
Species: Homo sapiens
Database: DGIdb

Targets (5):
- CYP2D6 (cytochrome P450 family 2 subfamily D member 6 (gene/pseudogene)): DTC
- KCNH2 (potassium voltage-gated channel subfamily H member 2): PharmGKB
- SCN3A (sodium voltage-gated channel alpha subunit 3): TTD
- SLC29A1 (solute carrier family 29 member 1 (Augustine blood group)): TTD
- XK (X-linked Kx blood group antigen, Kell and VPS13A binding protein): TTD
